Organism: Macaca mulatta
Source: Gene Ontology annotations
Aspect: biological process
Evidence codes: IBA biological aspect of ancestor; IEA electronic annotation

Genes annotated directly (4):
- ABL1 (ABL proto-oncogene 1, non-receptor tyrosine kinase): involved in, IEA
- LOX (lysyl oxidase): involved in, IBA
- PDGFRB (platelet derived growth factor receptor beta): involved in, IEA
- PTPN1 (protein tyrosine phosphatase non-receptor type 1): involved in, IEA

Further genes annotated to more specific terms (2):
PDGFB, PDGFA

GO term: platelet-derived growth factor receptor-beta signaling pathway
The series of molecular signals initiated by the binding of a ligand to a beta-type platelet-derived growth factor receptor (PDGFbeta) on the surface of a signal-receiving cell, and ending with the regulation of a downstream cellular process, e.g. transcription.
Identifier: GO:0035791
Synonyms: betaPDGF receptor signaling pathway; PDGF receptor-beta signaling pathway; PDGFR-beta signaling pathway; platelet-derived growth factor receptor-beta signalling pathway
Parent terms: is a platelet-derived growth factor receptor signaling pathway
Child terms with annotated genes: regulation of metanephric mesenchymal cell migration by platelet-derived growth factor receptor-beta signaling pathway (3)
